# fatty acid catabolic process

Organism: Homo sapiens
Source: Harmonizome dataset GO Biological Process Annotations 2015
Set type: biological process

The chemical reactions and pathways resulting in the breakdown of a fatty acid, any of the aliphatic monocarboxylic acids that can be liberated by hydrolysis from naturally occurring fats and oils. Fatty acids are predominantly straight-chain acids of 4 to 24 carbon atoms, which may be saturated or unsaturated; branched fatty acids and hydroxy fatty acids also occur, and very long chain acids of over 30 carbons are found in waxes. (Gene Ontology, GO_0009062)

Genes (63):
- SLC27A4 (solute carrier family 27 member 4)
- LPIN3 (lipin 3)
- ACOX1 (acyl-CoA oxidase 1)
- CPT1B (carnitine palmitoyltransferase 1B)
- SCP2 (sterol carrier protein 2)
- PLA2G15 (phospholipase A2 group XV)
- SLC25A17 (solute carrier family 25 member 17)
- CYP4F3 (cytochrome P450 family 4 subfamily F member 3)
- ACOX3 (acyl-CoA oxidase 3, pristanoyl)
- ECH1 (enoyl-CoA hydratase 1)
- LIPE (lipase E, hormone sensitive type)
- HAO1 (hydroxyacid oxidase 1)
- AMACR (alpha-methylacyl-CoA racemase)
- PHYH (phytanoyl-CoA 2-hydroxylase)
- HADHA (hydroxyacyl-CoA dehydrogenase trifunctional multienzyme complex subunit alpha)
- EHHADH (enoyl-CoA hydratase and 3-hydroxyacyl CoA dehydrogenase)
- ACADS (acyl-CoA dehydrogenase short chain)
- CPT1C (carnitine palmitoyltransferase 1C)
- ADIPOQ (adiponectin, C1Q and collagen domain containing)
- FAAH (fatty acid amide hydrolase)
- HSD17B4 (hydroxysteroid 17-beta dehydrogenase 4)
- ETFDH (electron transfer flavoprotein dehydrogenase)
- CYP4F2 (cytochrome P450 family 4 subfamily F member 2)
- ABCD1 (ATP binding cassette subfamily D member 1)
- ACAD11 (acyl-CoA dehydrogenase family member 11)
- ECHS1 (enoyl-CoA hydratase, short chain 1)
- MCEE (methylmalonyl-CoA epimerase)
- ABCD2 (ATP binding cassette subfamily D member 2)
- HADHB (hydroxyacyl-CoA dehydrogenase trifunctional multienzyme complex subunit beta)
- MMUT (methylmalonyl-CoA mutase)
- PCCA (propionyl-CoA carboxylase subunit alpha)
- CYP4A11 (cytochrome P450 family 4 subfamily A member 11)
- HADH (hydroxyacyl-CoA dehydrogenase)
- ACAA1 (acetyl-CoA acyltransferase 1)
- ECI1 (enoyl-CoA delta isomerase 1)
- PCCB (propionyl-CoA carboxylase subunit beta)
- DECR1 (2,4-dienoyl-CoA reductase 1)
- PEX13 (peroxisomal biogenesis factor 13)
- ACOX2 (acyl-CoA oxidase 2)
- ACADL (acyl-CoA dehydrogenase long chain)
- PEX2 (peroxisomal biogenesis factor 2)
- ACADM (acyl-CoA dehydrogenase medium chain)
- CRAT (carnitine O-acetyltransferase)
- SESN2 (sestrin 2)
- HACL1 (2-hydroxyacyl-CoA lyase 1)
- MMAA (metabolism of cobalamin associated A)
- BDH2 (3-hydroxybutyrate dehydrogenase 2)
- ACOT7 (acyl-CoA thioesterase 7)
- LPIN2 (lipin 2)
- ACOT8 (acyl-CoA thioesterase 8)
- PPARD (peroxisome proliferator activated receptor delta)
- ACOD1 (aconitate decarboxylase 1)
- CROT (carnitine O-octanoyltransferase)
- ACOXL (acyl-CoA oxidase like)
- CPT2 (carnitine palmitoyltransferase 2)
- CPT1A (carnitine palmitoyltransferase 1A)
- LPIN1 (lipin 1)
- SLC27A2 (solute carrier family 27 member 2)
- ACADVL (acyl-CoA dehydrogenase very long chain)
- CYP4F12 (cytochrome P450 family 4 subfamily F member 12)
- PEX7 (peroxisomal biogenesis factor 7)
- LEP (leptin)
- ABCD3 (ATP binding cassette subfamily D member 3)

Link: http://amigo.geneontology.org/amigo/term/GO:0009062
